Set: anaphase bridging WBPhenotype:0001875
Species: Caenorhabditis elegans
Database: WormEnrichr library Phenotypes WormBase 2018
Set type: genes associated with a phenotype

Genes (43):
- air-1 (Aurora kinase)
- air-2 (Aurora/IPL1-related protein kinase 2)
- atg-7 (Ubiquitin-like modifier-activating enzyme ATG7)
- capg-1 (Condensin complex subunit capg-1)
- capg-2 (CAP-G condensin subunit)
- car-1 (Protein LSM14 homolog car-1)
- cdl-1 (Histone RNA hairpin-binding protein)
- chk-1 (Serine/threonine-protein kinase chk-1)
- csr-1 (Piwi domain-containing protein)
- dpy-26 (Condensin complex subunit dpy-26)
- dpy-28 (Condensin complex subunit 1)
- drh-3 (Helicase ATP-binding domain-containing protein)
- ego-1 (RNA-directed RNA polymerase)
- ekl-1 (Tudor domain-containing protein)
- gid-7 (CTLH domain-containing protein;WD_REPEATS_REGION domain-containing protein)
- gmn-1 (Geminin homolog)
- hcp-6 (Condensin-2 complex subunit hcp-6)
- his-11 (Histone H2B 1)
- his-12 (Histone H2A)
- his-13 (Histone H3)
- his-15 (Histone H2B 1)
- his-16 (Histone H2A)
- his-25 (Histone H3)
- his-42 (Histone H3)
- his-43 (Histone H2A)
- his-44 (Histone H2B 1)
- his-46 (Histone H4)
- his-56 (Histone H4)
- his-64 (Histone H4)
- his-9 (Histone H3)
- kle-2 (Condensin-2 complex subunit kle-2)
- klp-19 (Kinesin-like protein klp-19)
- knl-1 (Outer kinetochore KNL1 complex subunit knl-1)
- M106.8 (MARVEL domain-containing protein)
- mbk-2 (Dual specificity tyrosine-phosphorylation-regulated kinase mbk-2)
- mdf-1 (uncharacterized protein)
- mix-1 (Mitotic chromosome and X-chromosome-associated protein mix-1)
- rack-1 (Small ribosomal subunit protein RACK1)
- san-1 (BUB1 N-terminal domain-containing protein)
- sep-1 (Separin homolog sep-1)
- smc-4 (Structural maintenance of chromosomes protein 4)
- sur-6 (Serine/threonine-protein phosphatase 2A regulatory subunit sur-6)
- VM106R.1 (BTB domain-containing protein)
